Gene list: PBMC-L3-CD8+ Central Memory T 3
Species: Homo sapiens
Database: Enrichr library Azimuth 2023
Set type: marker genes of a cell type
Resource: https://azimuth.hubmapconsortium.org/

Genes (9):
CCL5, IL7R, SCML4, HOPX, LINC02446, CD8A, TRAC, KLRB1, KLRD1
